Organism: Rattus norvegicus
Source: Gene Ontology annotations
Aspect: biological process
Evidence codes: ISO sequence orthology

Genes annotated directly (1):
- Rgcc (regulator of cell cycle): involved in, ISO

GO term: negative regulation of exit from mitosis
Any process involved in the inhibition of progression from anaphase/telophase (high mitotic CDK activity) to G1 (low mitotic CDK activity).
Identifier: GO:0001100
Synonyms: down regulation of exit from mitosis; down-regulation of exit from mitosis; downregulation of exit from mitosis
Parent terms: is a regulation of exit from mitosis; is a negative regulation of mitotic cell cycle phase transition
Regulates: negatively regulates exit from mitosis
